ROMIDEPSIN
Homo sapiens, DGIdb

Targets (20):
- HDAC3 (histone deacetylase 3): inhibitor; ChEMBL, GuideToPharmacology, TALC, TEND, TdgClinicalTrial
- HDAC7 (histone deacetylase 7): inhibitor; ChEMBL, GuideToPharmacology, TdgClinicalTrial
- HDAC6 (histone deacetylase 6): inhibitor; ChEMBL, DTC, GuideToPharmacology, TEND, TdgClinicalTrial
- HDAC10 (histone deacetylase 10): inhibitor; ChEMBL, TdgClinicalTrial
- HDAC11 (histone deacetylase 11): inhibitor; ChEMBL, TdgClinicalTrial
- BRAF (B-Raf proto-oncogene, serine/threonine kinase): JAX-CKB
- HDAC4 (histone deacetylase 4): inhibitor; ChEMBL, GuideToPharmacology, TdgClinicalTrial
- HDAC2 (histone deacetylase 2): inhibitor; ChEMBL, GuideToPharmacology, TALC, TEND, TdgClinicalTrial
- BIRC5 (baculoviral IAP repeat containing 5): NCI
- HDAC8 (histone deacetylase 8): inhibitor; ChEMBL, GuideToPharmacology, TALC, TEND, TdgClinicalTrial
- HDAC9 (histone deacetylase 9): inhibitor; ChEMBL, GuideToPharmacology, TdgClinicalTrial
- CTAG1B (cancer/testis antigen 1B): NCI
- ERBB2 (erb-b2 receptor tyrosine kinase 2): NCI
- KMT2A (lysine methyltransferase 2A): JAX-CKB
- HDAC5 (histone deacetylase 5): inhibitor; ChEMBL, GuideToPharmacology, TdgClinicalTrial
- ABCB1 (ATP binding cassette subfamily B member 1): PharmGKB
- CDKN1A (cyclin dependent kinase inhibitor 1A): NCI
- CDKN2D (cyclin dependent kinase inhibitor 2D): NCI
- HDAC1 (histone deacetylase 1): inhibitor; ChEMBL, GuideToPharmacology, TALC, TEND, TTD, TdgClinicalTrial
- ADAMTSL4-AS1 (ADAMTSL4 antisense RNA 1): NCI
